Organism: Homo sapiens
Source: Harmonizome dataset Tabula Sapiens Gene-Cell Associations
Set type: cell type
Association: gene-cell type associations by differential expression of gene across cell types
Measurement: gene expression by RNA-seq

Genes (100):
GZMA, CCL5, ADAM29, GZMK, IL21, KLRG1, AIRE, UTS2, ZNF80, LYAR, PDCD1, DTHD1, LAIR2, CRTAM, EOMES, SH2D1A, LAG3, GBP5, CST7, SAMD3, TIGIT, PYHIN1, NKG7, FASLG, GZMM,
RTP5, HCST, BTN3A1, SPNS3, DUSP2, CCL4L2, PATL2, GPR174, CD8B, PRR5L, PTPN7, PPP2R5C, SLFN12L, HLA-F, CD2, APOBEC3H, TFAP2D, GZMH, JAKMIP1, PTGDR, ANXA2R, TTC24, CXCR3, CTSW, TNFRSF9,
CLEC2D, PCED1B, APOBEC3G, CD3D, CD8A, HEATR9, PZP, ITGAL, HUS1B, CCL3L1, GIMAP7, IFNL1, RASGRP1, IL4, MATK, FGFBP2, OPRM1, ZNF101, KLRD1, SLAMF6, NLRC3, DENND2D, APBA2, AKNA, TBC1D10C,
TIMD4, BTN3A2, STK4, RUNX3, XCL2, LCK, SKAP1, HENMT1, IL2RG, SEMA4D, TNFSF4, S1PR4, PIP4K2A, TAGAP, PSMB9, PARP8, ACAP1, AGAP2, CCDC88C, CASP8, ARAP2, TBX21, SIRPG, STK17A, ABCD2

Gene set: Lymph_Node-cd8-positive, alpha-beta memory t cell
cd8-positive, alpha-beta memory t cell from lymph node associated with CL_0000625 (Tabula Sapiens)
